Organism: Mus musculus
Source: Alliance of Genome Resources curated wild-type expression
Aspect: anatomical structure

Genes expressed here (95):
- Nrsn2 (neurensin 2): (TS28, immunohistochemistry) PMID:16527258
- Slc6a9 (solute carrier family 6 (neurotransmitter transporter, glycine), member 9): (TS28, knock-in reporter)
- Gabbr1 (gamma-aminobutyric acid type B receptor subunit 1): (TS28, knock-in reporter)
- Sema4f (sema domain, immunoglobulin domain (Ig), TM domain, and short cytoplasmic domain): (TS26, RNA in situ) PMID:21945643; (TS24, RNA in situ) PMID:21945643; 3 more
- Elavl3 (ELAV like RNA binding protein 3): (TS22, immunohistochemistry) PMID:36341976
- Elavl4 (ELAV like RNA binding protein 4): (TS22, immunohistochemistry) PMID:36341976
- Tpp1 (tripeptidyl peptidase I): (TS28, knock-in reporter)
- Rtn4rl2 (reticulon 4 receptor-like 2): (TS28, RNA in situ) PMID:14664809
- Pou4f1 (POU domain, class 4, transcription factor 1): (TS26, RNA in situ) PMID:24952961; (TS20, RNA in situ) PMID:28219675; 5 more
- Gfra4 (glial cell line derived neurotrophic factor family receptor alpha 4): (TS28, RNA in situ) PMID:10958791
- Gpr19 (G protein-coupled receptor 19): (TS28, knock-in reporter)
- Vezt (vezatin, adherens junctions transmembrane protein): (TS28, RNA in situ) PMID:20188128
- Capn5 (calpain 5): (TS28, knock-in reporter)
- Epha7 (Eph receptor A7): (TS28, RNA in situ) PMID:8750872
- Tnk2 (tyrosine kinase, non-receptor, 2): (TS28, RNA in situ) PMID:16052498; (TS28, RNA in situ) PMID:16750431; 1 more
- Cntn2 (contactin 2): (TS27, immunohistochemistry) PMID:8089271; (TS21, immunohistochemistry) PMID:35727300
- Robo3 (roundabout guidance receptor 3): (TS20, RNA in situ) PMID:28219675
- Lingo1 (leucine rich repeat and Ig domain containing 1): (TS27, immunohistochemistry) PMID:18186492; (TS28, immunohistochemistry) PMID:18186492; 1 more
- Elfn1 (leucine rich repeat and fibronectin type III, extracellular 1): (TS28, immunohistochemistry) PMID:25047565
- Ntng2 (netrin G2): (TS27, RNA in situ) PMID:11804778; (TS26, RNA in situ) PMID:28558017
- Chrna3 (cholinergic receptor, nicotinic, alpha polypeptide 3): (TS26, RNA in situ) PMID:24952961; (TS24, RNA in situ) PMID:24952961; 2 more
- Mirlet7d (microRNA let7d): (TS27, RNA in situ) PMID:31653921; (TS24, RNA in situ) PMID:31653921; 1 more
- Prox1 (prospero homeobox 1): (TS28, RNA in situ) PMID:17117441
- Adcy8 (adenylate cyclase 8): (TS28, RNA in situ) PMID:15844169
- Grik5 (glutamate receptor, ionotropic, kainate 5 (gamma 2)): (TS28, knock-in reporter)
- Nwd2 (NACHT and WD repeat domain containing 2): (TS22, RNA in situ) PMID:36341976
- Dixdc1 (DIX domain containing 1): (TS28, RNA in situ) PMID:15857680
- Mir135b (microRNA 135b): (TS24, RNA in situ) PMID:30578296; (TS27, RNA in situ) PMID:30578296; 1 more
- Dmrta1 (doublesex and mab-3 related transcription factor like family A1): (TS20, RNA in situ) PMID:41630050
- Mir135a-2 (microRNA 135a-2): (TS22, RNA in situ) PMID:30578296; (TS27, RNA in situ) PMID:30578296; 1 more
- Iglon5 (IgLON family member 5): (TS28, RNA in situ) PMID:34599206; (TS24, RNA in situ) PMID:34599206; 1 more
- Amigo2 (adhesion molecule with Ig like domain 2): (TS21, RNA in situ) PMID:35727300
- Pnpla6 (patatin-like phospholipase domain containing 6): (TS28, RNA in situ) PMID:10640712
- Bcat1 (branched chain aminotransferase 1, cytosolic): (TS27, RNA in situ) PMID:17150414; (TS28, RNA in situ) PMID:17150414
- Unc5b (unc-5 netrin receptor B): (TS24, RNA in situ) PMID:23457482; (TS28, RNA in situ) PMID:23457482
- Htr4 (5 hydroxytryptamine (serotonin) receptor 4): (TS28, immunohistochemistry) PMID:19998416
- Impact (impact, RWD domain protein): (TS28, RNA in situ) PMID:9256468
- Rtn4rl1 (reticulon 4 receptor-like 1): (TS28, RNA in situ) PMID:14664809
- Cul5 (cullin 5): (TS24, knock-in reporter) PMID:30269386; (TS22, knock-in reporter) PMID:30269386; 3 more
- Slc22a6 (solute carrier family 22 (organic anion transporter), member 6): (TS28, knock-in reporter)
- Negr1 (neuronal growth regulator 1): (TS24, RNA in situ) PMID:34599206; (TS28, RNA in situ) PMID:34599206; 1 more
- Otx1 (orthodenticle homeobox 1): (TS28, RNA in situ) PMID:10821753; (TS27, RNA in situ) PMID:10821753
- Gpr3 (G-protein coupled receptor 3): (TS28, knock-in reporter)
- Cadm1 (cell adhesion molecule 1): (TS24, RNA in situ) PMID:11711859
- Podxl (podocalyxin-like): (TS28, RNA in situ) PMID:15661640; (TS27, RNA in situ) PMID:15661640
- Mir135a-1 (microRNA 135a-1): (TS27, RNA in situ) PMID:30578296; (TS22, RNA in situ) PMID:30578296; 1 more
- Txnl1 (thioredoxin-like 1): (TS28, RNA in situ) PMID:16438969
- Ntm (neurotrimin): (TS24, RNA in situ) PMID:34599206; (TS27, RNA in situ) PMID:34599206; 1 more
- Cdk14 (cyclin dependent kinase 14): (TS28, RNA in situ) PMID:9547506
- Sv2a (synaptic vesicle glycoprotein 2a): (TS27, immunohistochemistry) PMID:23937191; (TS24, immunohistochemistry) PMID:23937191; 2 more
- Crnde (colorectal neoplasia differentially expressed, non-protein coding): (TS28, knock-in reporter) PMID:26034286
- Rtn4r (reticulon 4 receptor): (TS28, RNA in situ) PMID:14664809
- Mbp (myelin basic protein): (TS28, immunohistochemistry) PMID:18490449
- Pias4 (protein inhibitor of activated STAT 4): (TS28, RNA in situ) PMID:10854042
- Rprm (reprimo, TP53 dependent G2 arrest mediator candidate): (TS23, RNA in situ) PMID:29636669
- Gabra4 (gamma-aminobutyric acid type A receptor subunit alpha 4): (TS28, knock-in reporter)
- Rcan1 (regulator of calcineurin 1): (TS28, RNA in situ) PMID:11231093; (TS27, RNA in situ) PMID:11231093
- Pde2a (phosphodiesterase 2A, cGMP-stimulated): (TS28, immunohistochemistry) PMID:19506089
- Unc5c (unc-5 netrin receptor C): (TS23, RNA in situ) PMID:21862448
- Oprm1 (opioid receptor, mu 1): (TS21, RNA in situ) PMID:9502813; (TS28, RT-PCR) PMID:32381649
- Wnk1 (WNK lysine deficient protein kinase 1): (TS28, RNA in situ) PMID:23451271
- Adamts4 (ADAM metallopeptidase with thrombospondin type 1 motif 4): (TS28, knock-in reporter)
- Chmp2b (charged multivesicular body protein 2B): (TS28, immunohistochemistry) PMID:25698751
- Reln (reelin): (TS25, RNA in situ) PMID:9182958; (TS27, RNA in situ) PMID:9182958; 1 more
- Etv1 (ets variant 1): (TS21, RNA in situ) PMID:24952961; (TS24, RNA in situ) PMID:24952961; 2 more
- Opcml (opioid binding protein/cell adhesion molecule-like): (TS24, RNA in situ) PMID:34599206; (TS27, RNA in situ) PMID:34599206; 1 more
- Slc17a6 (solute carrier family 17 (sodium-dependent inorganic phosphate cotransporter), member 6): (TS20, RNA in situ) PMID:31872525; (TS24, RNA in situ) PMID:31872525
- Lsamp (limbic system-associated membrane protein): (TS28, RNA in situ) PMID:34599206; (TS27, RNA in situ) PMID:34599206; 1 more
- Opalin (oligodendrocytic myelin paranodal and inner loop protein): (TS28, immunohistochemistry) PMID:18490449
- Tcf7l2 (transcription factor 7 like 2, T cell specific, HMG box): (TS24, RNA in situ) PMID:31872525
- Pantr1 (POU domain, class 3, transcription factor 3 adjacent noncoding transcript 1): (TS28, knock-in reporter) PMID:26034286
- Pafah1b3 (platelet-activating factor acetylhydrolase, isoform 1b, subunit 3): (TS28, RNA in situ) PMID:22522921
- Nefm (neurofilament, medium polypeptide): (TS21, immunohistochemistry) PMID:35727300
- Kiss1r (KISS1 receptor): (TS25, RNA in situ) PMID:24130552
- Vangl1 (VANGL planar cell polarity 1): (TS27, RNA in situ) PMID:16487141
- Gpr151 (G protein-coupled receptor 151): (TS28, RNA in situ) PMID:21267068; (TS28, RNA in situ) PMID:15111018
- Map2k4 (mitogen-activated protein kinase kinase 4): (TS28, RNA in situ) PMID:10095085
- Pag1 (phosphoprotein associated with glycosphingolipid microdomains 1): (TS28, RNA in situ) PMID:21915273; (TS27, RNA in situ) PMID:21915273
- Gsc2 (goosecoid homebox 2): (TS20, RNA in situ) PMID:9700206
- Galnt17 (polypeptide N-acetylgalactosaminyltransferase 17): (TS28, RNA in situ) PMID:7808217
- Tspan5 (tetraspanin 5): (TS27, RNA in situ) PMID:11472858
- Prkn (parkin RBR E3 ubiquitin protein ligase): (TS28, immunohistochemistry) PMID:11675120
- Nrp2 (neuropilin 2): (TS20, immunohistochemistry) PMID:28219675; (TS24, immunohistochemistry) PMID:28219675
- Nr2c2 (nuclear receptor subfamily 2, group C, member 2): (TS28, RNA in situ) PMID:9006963
- Npc1 (NPC intracellular cholesterol transporter 1): (TS28, RNA in situ) PMID:10936208
- Sorcs3 (sortilin-related VPS10 domain containing receptor 3): (TS24, RNA in situ) PMID:24715575; (TS27, RNA in situ) PMID:24715575; 1 more
- Necab2 (N-terminal EF-hand calcium binding protein 2): (TS26, RNA in situ) PMID:24952961; (TS24, RNA in situ) PMID:24952961; 2 more
- Usp29 (ubiquitin specific peptidase 29): (TS28, RNA in situ) PMID:10958632
- Sstr1 (somatostatin receptor 1): (TS28, knock-in reporter)
- Dmrtb1 (DMRT-like family B with proline-rich C-terminal, 1): (TS20, RNA in situ) PMID:41630050
- Krit1 (KRIT1, ankyrin repeat containing): (TS28, RNA in situ) PMID:12204286
- Pafah1b1 (platelet-activating factor acetylhydrolase, isoform 1b, subunit 1): (TS28, RNA in situ) PMID:22522921
- Epha5 (Eph receptor A5): (TS28, RNA in situ) PMID:19326470; (TS28, knock-in reporter) PMID:19326470
- Myoc (myocilin): (TS28, RNA in situ) PMID:10320784
- Sorcs1 (sortilin-related VPS10 domain containing receptor 1): (TS28, RNA in situ) PMID:18315530

Further genes annotated to more specific terms (97):
Adam11, Ahi1, Apbb1, Bsg, Cadps2, Calb2, Cbln1, Cbln2, Cbln4, Cdh12, Cdh22, Chat, Chl1, Cntn5, Cygb, Dcc, Dip2b, Elmo1, Elmo2, Elmo3, Ephb3, Fam3c, Fat3, Fgf15, Fibcd1,
Flt3, Fos, Fstl1, Gpr139, Gpr142, Gpr155, Gpr26, Hip1r, Hspb8, Htr1a, Htr1b, Htr1d, Htr1f, Jph3, Jph4, Kcnip1, Kcnip2, Kcnip3, Kcnip4, Kit, Kmt5b, L1cam, Lrrn3, Mecp2, Med1,
Msi1, Msi2, Nek7, Neo1, Nkx1-2, Nos1, Nrcam, Nrg3, Ntrk2, Nwd1, Otx2, Pantr2, Pikfyve, Pip4k2a, Pip4k2b, Pip4k2c, Pip5k1a, Pip5k1b, Pip5k1c, Prkaca, Prkacb, Prkar1a, Prkar1b, Prkar2a, Prkar2b,
Prkcq, Ptpru, Rbfox3, Rgma, Rgmb, Rxfp3, Scg5, Six3, Slc17a5, Slc1a2, Slc1a3, Socs7, St8sia2, Stx12, Tub, Unc5a, Unc5d, Usp25, Wif1, Wnt3, Zbtb16, Zic2

Structure: habenula
Identifier: EMAPA:35386
Parent terms: part of epithalamus
Child terms with annotated genes: lateral habenular nucleus (54); medial habenular nucleus (111)
